Organism: Homo sapiens
Source: Enrichr library Jensen COMPARTMENTS
Set type: proteins located in a subcellular compartment
Resource: http://compartments.jensenlab.org/

Genes (31):
- UTP18 (UTP18 small subunit processome component)
- COIL (coilin)
- RPS6 (ribosomal protein S6)
- UTP20 (UTP20 small subunit processome component)
- MBD5 (methyl-CpG binding domain protein 5)
- MPHOSPH10 (M-phase phosphoprotein 10)
- RPS14 (ribosomal protein S14)
- AATF (apoptosis antagonizing transcription factor)
- RCL1 (RNA terminal phosphate cyclase like 1)
- FBL (fibrillarin rRNA 2'-O-methyltransferase)
- PDCD11 (programmed cell death 11)
- MPHOSPH9 (M-phase phosphoprotein 9)
- NOL6 (nucleolar protein 6)
- PWP2 (PWP2 small subunit processome component)
- EXOSC8 (exosome component 8)
- RPS13 (ribosomal protein S13)
- TSR1 (TSR1 ribosome maturation factor)
- NUCLEOLIN (nucleolin multifunctional protein)
- UTP4 (UTP4 small subunit processome component)
- WDR36 (WD repeat domain 36)
- DHX15 (DEAH-box helicase 15)
- NQO1 (NAD(P)H quinone dehydrogenase 1)
- C1D (C1D nuclear receptor corepressor)
- RRP9 (ribosomal RNA processing 9, U3 small nucleolar RNA binding protein)
- RBSN (rabenosyn, RAB effector)
- KRR1 (KRR1 small subunit processome component)
- RPS9 (ribosomal protein S9)
- 18S
- UTP3 (UTP3 small subunit processome component)
- CHD1 (chromodomain helicase DNA binding protein 1)
- BMS1 (BMS1 ribosome biogenesis factor)

Set: Mpp10 complex
